Primary somatosensory area, trunk
Mus musculus, Enrichr library Allen Brain Atlas

Set type: genes expressed above or below the brain average in a brain structure
Resource: http://www.brain-map.org/

Up-regulated or higher (301):
Abcb6, Abcd2, Abhd14a, Abhd15, Abl1, Acap1, Acvr1c, Adam20, Adam33, Adrb1, Afap1l1, Ankrd22, Anxa10, Anxa11, Ap4s1, Arhgap20, Arhgap45, Arpp19, Asf1a, B3gnt7, Bhlhe40, Blvrb, Bmp1, C11ORF68, C17ORF53,
C17ORF59, C17ORF96, C3ORF14, C7ORF25, Cacng2, Calhm2, Camk1g, Camta2, Casz1, Ccdc121, Ccdc92, Ccin, CCL21, Cd207, Cdc26, Cdh12, Cebpd, Cecr2, Chmp4c, Chrm3, Cldn23, CLEC18B, Clrn1, Coq9, Crybb1,
Ctu1, Cuedc1, Cux2, CXORF56, Dact2, Dcaf1, Dcaf6, Dcbld2, Dctn6, Ddx19a, Dennd5b, Dhh, Dhps, Dhrs7c, Hrh2, Dhx8, Diaph3, Dlg1, Dll4, Dpp8, Dppa2, Dusp3, Dusp6, Dync2i1, E2f8,
Efna5, Egln1, Elp2, Enc1, Exoc8, Fadd, Ferry3, Fgfr1op2, Fhit, Fhod3, Flt3l, Foxa3, Foxo3, Fst, Gadd45b, Gale, Gask1b, Gatad2b, Gba2, Gca, Gipc1, Glt8d2, Gpa33, Gsc2, Hdhd5,
Hecw2, Hhipl1, Hkdc1, Hmgcr, Hoxc12, Hoxc9, Hoxd12, Hoxd13, Hpgd, Hpgds, Ibsp, Id2, Ier5, Igfbp4, Igfbp6, Il17a, Il17ra, Il23r, Immp2l, Insm2, Irx6, Itgav, Itgb3, Jsrp1, Katnal1,
Kcnb1, Kcnh3, Kcnh5, Kcnh7, Kcnq5, Kdm2a, KIAA1107, KIAA1549L, KIAA1715, Klhdc1, Klhl28, Klk9, Krt35, Krt77, Lmtk2, LOC100129924, LOC101928761, Lpar5, Lrrc26, Lrrc57, Lsm6, Ltk, Lzic, Mad2l2, Mapk4,
Melk, Mfap5, Mical2, Mllt3, Mmgt1, Mnx1, Mos, Mphosph6, Mras, MRGPRX4, Msh5, Mtus2, Myl2, Myl4, Mylk3, Ncf2, Ndufaf3, Nectin3, Nek6, Nfix, Nlk, Nmd3, Noc4l, Nol4, Npnt,
Nr4a1, Nt5c, Ntn4, Oip5, Opn1sw, Or10j5, OR13C8, Or13d1, OR1S1, Or2b11, Or52h1, Pak5, Pamr1, Pcdhb4, Pde8b, Pdk1, Pdp1, Pdzrn3, Per1, Pgk2, Pigw, Pip5k1c, Pir, Pitx3, Pknox2,
Pla2g2e, Pld4, Plekha4, Poli, Polr3h, Pomgnt1, Ppid, Ppm1l, Ppp1r37, Prag1, Prex1, Prickle1, Prrg3, Ptgfrn, Ptpn2, Qtman, R3hdm1, Rab6a, Rapgef1, Raph1, Rbm7, Rfc5, Rftn2, Rgr, Rgs4,
Rhobtb2, Rnf214, Rorb, Rpap3, Rpp25, S1pr4, Satb2, Scarf1, Sec13, Sema3g, Septin1, Septin8, Sidt1, Sinhcaf, Sirt6, Slc13a1, Slc46a1, Slc50a1, Slc60a1, Slc9a5, Slc9a9, Smtnl1, Snrpd3, Spag5, Spats2l,
Spire1, Spry2, Stard8, Stx1a, Susd4, Sytl2, TAS2R16, Tbc1d30, Tdg, Terb1, Tfam, Tlnrd1, Tmem132d, Tmem14a, Tmem167, Tmem215, Tmem86a, Tmprss11e, Tnfrsf11a, Tnnc1, Tnrc18, Tram1l1, Trim27, Trim54, Trim65,
Tsga10ip, Tspan11, Ttbk1, Ttc7, Ttll11, Tyrp1, Ubtd2, Ulbp1, Unc45a, Usp44, Utp25, Vopp1, Vps8, Wdr5, Wdr82, Wnt10a, Wnt9a, Xab2, Zbed3, Zbtb16, Zbtb45, Zdhhc8, Zfp281, Zfp382, Zfp451,
Zpbp

Down-regulated or lower (300):
A2m, Aarsd1, Abat, Abhd4, Adam28, Adamts16, Adcy5, Akr1d1, Aldh1l1, Aldoc, Alkbh3, Amdhd2, Amigo2, Amy2b, Aqp4, Arhgef10, Arhgef40, Arl2, Arpc2, Arrdc3, Asb15, Atf3, Atoh1, Atp11a, Atp1a2,
Baiap3, Bcan, Bex3, Bpifa1, Btbd16, C15ORF26, C16ORF62, C17ORF74, C19ORF24, C1ql2, C21ORF62, C4ORF26, C4ORF51, Ca14, Ca2, Cachd1, Calb2, Capza3, Carhsp1, Catsper3, Ccdc106, Cd300lg, Cd44, Cd69, Cd81,
Cdc42bpg, Cds2, Chst2, Cldnd2, Clec1a, Clhc1, Clic6, Cmbl, Cmtm5, Cnmd, Cnn3, Col5a2, Col6a6, Col9a1, Cp, Cst7, Cstb, Cyp2e1, CYP2J2, Daam2, Dbi, Dcn, Ddx3y, Dlk1, Dll1,
Dpysl3, Dscam, Ece2, Eddm3b, Edem1, Efl1, Ehd2, Elmo1, Elmo3, Elof1, Eml6, Enox2, Entpd2, Entrep1, Ermp1, Exosc1, Exosc3, Fa2h, Fads1, Fastkd2, Fbxl21, Fcgrt, Ffar2, Fgfr1, Fhl1,
Fignl1, Folr2, Foxa1, Frmd4b, Fstl1, Fzd8, Gal, Galnt1, Galr1, Gch1, Gemin4, Get1, Gfap, Gfra1, Gk2, Glo1, Glra2, Gltp, Gmps, Gng11, Gpc3, Gpn3, Gpr137, Gpr171, Gpr37,
Gpr62, Gprc5b, Grb10, Ngb, Hmga1, Hopx, Hoxb13, Hs6st2, Htr2c, Igdcc4, Igf2, Il17rb, Inpp4b, Isoc1, Jkamp, Kcnh8, Kdelr2, Klkb1, Lgals8, Lhfpl3, Lhx5, LOC730159, Lrig1, Lrsam1, Lypd3,
Macrod1, Mafk, Mageb1, Maged2, Map2k3, Mapkap1, Ebf3, Masp2, Mc4r, Mecp2, Meox2, Mep1b, Mettl21a, Mlc1, Mmp9, Mog, Mospd1, Msl1, Mtss1, Mvk, Mylk, N4bp2, Ncam1, Ndrg1, Necab2,
Nfyc, Nit2, Myc, Npc1, Nrg4, Nrp2, Nts, Or10a2, Or4c3, Or4m1, P2ry14, Pacs2, Palb2, Pbx3, Pcdhb1, Pcsk6, Pdgfrb, Peg10, Pgm1, Pigp, Pkia, Pla2g4c, Plac8, Plcd1, Pld2,
Plk3, Plxdc2, Pofut2, Polr2m, Ppih, Ppp2r2b, Mbp, Prkn, Prr18, Prr5l, Qki, Radil, Rbm4, Rcbtb2, Rec8, Ret, Rfk, Rftn1, Rinl, RNASET2, Rnf151, S100a16, Sall3, Samd14, Samhd1,
Scand1, Scarb1, Sebox, Sec61g, Selenop, Sema3d, Sema6d, SERPINB1, Serpinf1, Sfn, Sgpp1, Shisal1, Sigirr, Slamf7, Slc13a3, Slc17a6, Slc22a2, Slc22a5, Slc34a1, Slc38a1, Slc39a12, Slc5a3, Slc6a11, Slc6a9, Slc8a3,
Sms, Sned1, Snx20, Snx22, Sox11, Sparc, Spint2, Sprr1a, Srpra, Stab1, SULT1C3, Suv39h2, Tacr3, Tapbp, TAS2R7, Tcea3, Me1, Timcc, Timp1, Timp3, Tmem106c, Tmem176a, Tmem63a, Tnk1, Tppp3,
Tspan4, Tspan6, Ttc39a, Tulp4, Txnip, Ubd, Unc45b, Vat1l, Vim, Vit, Vps4a, Vsx2, Wdr6, Wsb1, Wscd1, Wtip, Xbp1, Ythdf2, Ywhaq, Zbtb20, Zcchc12, Zfp518a, Zfp618, Zmpste24, Zng1
